# cytochrome-c oxidase deficiency disease

Organism: Xenopus tropicalis
Source: Alliance of Genome Resources disease annotations
Evidence codes: IEA electronic annotation

A mitochondrial metabolism disease that is characterized by deficiency of cytochrome c oxidase, myopathy, hepatomegaly, hypertrophic cardiomyopathy, lactic acidosis, and Leigh syndrome, and is caused by mutations related to oxidative phosphorylation.

Associated genes (20):
- cep89 (centrosomal protein 89): implicated via orthology, IEA based on Cep89 (Dme)
- coa6 (cytochrome c oxidase assembly factor 6): implicated via orthology, IEA based on COA6 (Sce)
- cox10 (cytochrome c oxidase assembly factor heme A:farnesyltransferase COX10): implicated via orthology, IEA based on COX10 (Sce), Cox10 (Mmu)
- cox18 (cytochrome c oxidase assembly factor COX18): implicated via orthology, IEA based on COX18 (Hsa)
- cox4i1 (cytochrome c oxidase subunit IV isoform 1): implicated via orthology, IEA based on COX4 (Dme)
- cox4i2 (cytochrome c oxidase subunit 4I2): implicated via orthology, IEA based on COX4 (Dme)
- cox5a (cytochrome c oxidase subunit Va): implicated via orthology, IEA based on COX5A (Dme)
- cox5b (cytochrome c oxidase subunit Vb, gene 1): implicated via orthology, IEA based on COX5B (Dme)
- cox5b.2 (cytochrome c oxidase subunit Vb, gene 2): implicated via orthology, IEA based on COX5B (Dme)
- cox6a1 (cytochrome c oxidase subunit 6A1): implicated via orthology, IEA based on levy (Dme)
- cox6a2 (cytochrome c oxidase subunit VIa polypeptide 2): implicated via orthology, IEA based on levy (Dme)
- cox6c (cytochrome c oxidase subunit VIc): implicated via orthology, IEA based on cype (Dme)
- cox6cl (cytochrome c oxidase subunit 6C like): implicated via orthology, IEA based on cype (Dme)
- cox7a1 (cytochrome c oxidase subunit 7A1): implicated via orthology, IEA based on COX7A (Dme)
- cox7a2 (cytochrome c oxidase subunit 7A2): implicated via orthology, IEA based on COX7A (Dme)
- cox7a2l (cytochrome c oxidase subunit VIIa polypeptide 2 like): implicated via orthology, IEA based on COX7A (Dme)
- LOC100127750 (cytochrome c oxidase subunit 4 isoform 1, mitochondrial): implicated via orthology, IEA based on COX4 (Dme)
- sco1 (synthesis of cytochrome C oxidase 1): implicated via orthology, IEA based on SCO1 (Hsa), Sco1 (Mmu), Scox (Dme)
- sco2 (synthesis of cytochrome C oxidase 2): implicated via orthology, IEA based on SCO2 (Hsa), Sco2 (Mmu)
- trmt5 (tRNA methyltransferase 5): implicated via orthology, IEA based on TRM5 (Sce)

Further genes annotated to more specific terms (23):
pet100 sdha cox6b1 sod2 lrpprc coa8 sdhc serac1 coa5 coxfa4 parl lipt1 ndufs4 ndufs8 coa3 atp5po echs1 surf1 ndufs2 cox15 cox16 taco1 cox11

Identifier: DOID:3762
Synonyms: complex IV deficiencies; complex IV deficiency; Cox Deficiencies; Cox Deficiency; cytochrome-c oxidase deficiencies; cytochrome-c oxidase deficiency
Parent terms: is a mitochondrial metabolism disease
Child terms with annotated genes: COX deficiency, infantile mitochondrial myopathy (4); mitochondrial complex IV deficiency nuclear type 23 (1); COX deficiency, benign infantile mitochondrial myopathy (13); Leigh disease (15)
